Organism: Homo sapiens
Source: MSigDB 2026.2.Hs, GO biological process

Members (18):
- ANKRD1 (ankyrin repeat domain 1)
- CAV3 (caveolin 3)
- CDH2 (cadherin 2)
- CSRP3 (cysteine and glycine rich protein 3)
- CTNNB1 (catenin beta 1)
- DDR2 (discoidin domain receptor tyrosine kinase 2)
- DMD (dystrophin)
- EDN1 (endothelin 1)
- GPI (glucose-6-phosphate isomerase)
- GSN (gelsolin)
- NPPA (natriuretic peptide A)
- PIK3CA (phosphatidylinositol-4,5-bisphosphate 3-kinase catalytic subunit alpha)
- PTK2 (protein tyrosine kinase 2)
- RYR2 (ryanodine receptor 2)
- SLC8A1 (solute carrier family 8 member A1)
- SLC9A1 (solute carrier family 9 member A1)
- TCAP (titin-cap)
- TTN (titin)

Set: GOBP_RESPONSE_TO_MUSCLE_STRETCH
response to muscle stretch
Exact source: GO:0035994
